Therapeutic Target Database, literature-reported target

Drugs by highest clinical status
Investigative: NNC55-0396 (blocker (channel blocker)); PGF1alpha (activator)

Function: Voltage-gated calcium channel that plays a central role in calcium-dependent physiological responses essential for successful fertilization, such as sperm hyperactivation, acrosome reaction and chemotaxis towards the oocyte. Activated by extracellular progesterone and prostaglandins following the sequence: progesterone > PGF1-alpha = PGE1 > PGA1 > PGE2 >> PGD2. The primary effect of progesterone activation is to shift voltage dependence towards more physiological, negative membrane potentials; it is not mediated by metabotropic receptors and second messengers. Sperm capacitation enhances the effect of progesterone by providing additional negative shift. Also activated by the elevation of intracellular pH.
Synonyms: Chemokine (C-C motif) receptor
Target: Cation channel sperm-associated protein (CatSper)
